phospholipid transport (GO:0015914)
Rattus norvegicus, miEAA, GO Annotations indirect mature

microRNAs (4):
rno-miR-455-5p, rno-miR-30a-5p, rno-miR-125a-3p, rno-miR-125a-5p
